# carboxylic acid transmembrane transporter activity

Organism: Xenopus tropicalis
Source: Gene Ontology annotations
Aspect: molecular function
Evidence codes: IBA biological aspect of ancestor

Enables the transfer of carboxylic acids from one side of a membrane to the other. Carboxylic acids are organic acids containing one or more carboxyl (COOH) groups or anions (COO-).

Genes annotated directly (2):
- abcc1 (ATP binding cassette subfamily C member 1): enables, IBA
- abcc6 (ATP binding cassette subfamily C member 6): enables, IBA

Further genes annotated to more specific terms (156):
slc23a2, slc6a7, grin2a, slc6a5, slc6a20, slc6a12, slc7a11, grin1, slc7a10, slc25a26, slc16a9, slc5a8, slc6a11, slc7a7, slc1a2, slc16a10, LOC100496635, LOC100495907, slc25a38, XB985134, slc25a13, slc7a6, slc13a5, slc7a2, slc26a10,
slc38a3, slc10a3, LOC105947015, grid1, grik5, grin3a, slc36a1, slc25a1, slc10a2, ctns, slc6a8, slc38a6, slc25a15.2, slc25a18, slc16a1, sfxn5, mfsd12, grik4, slc7a3, slc7a9, abcd4, slc17a7, slc1a4, LOC100496215, slc25a12,
slc16a7, slc38a4, slc7a5, MGC108450, slc6a1, slc35d2, grin2b, zfyve9, slc16a13, grik1, mpc1, slc66a1l, slc17a8, slc6a14.2, grik2, slc17a5, grin2c, slc26a3.2, slc38a2, slc27a6, slc19a1, slco1a2, slc27a4, slc16a5, slc10a4,
slc6a8l, slc38a10, gria3, abcd3, XB5947741, slc38a11, slc25a22l, LOC100491288, slc25a22, slc26a4l, slc10a1, LOC100495877, slc10a6, grin3b, slco1b3, slc26a5, slc26a7, slc38a7, grik3, gria1, slc1a3, slc38a8, slc26a4.3, slc6a15, slc38a9,
slc7a1, slc7a8, slc1a5, LOC100485192, slc13a2, abcd1, slc7a13, dedd2, slc17a6, slc6a14, XB5944457, slc25a11, slc26a2, grik5l, slc15a4, slc27a2, slc25a29, slc43a2, slc1a1, slc13a3, grin2d, slc5a12, abcd2, LOC101735172, MGC69309,
slc32a1, slc1a6, slc7a15, cd151, slc27a3, slco1c1, slc26a6, slc66a1, slc6a6, slc26a3, slc36a4, slc26a2.2, slc7a2.2, slc16a2, slc43a1, slc25a10, slc16a12, gria2, slc38a1, slc1a7, abcb11.2, LOC100492274, slc35d1, slc38a5, grid2,
slc16a14, slc16a3, mfsd2a, slc25a44, gria4, slc26a1

Identifier: GO:0046943
Parent terms: is a transmembrane transporter activity
Child terms with annotated genes: sulfur amino acid transmembrane transporter activity (6); beta-alanine transmembrane transporter activity (2); proline:sodium symporter activity (4); dicarboxylic acid transmembrane transporter activity (57); UDP-glucuronate transmembrane transporter activity (2); monocarboxylic acid transmembrane transporter activity (22); L-ascorbate:sodium symporter activity (2); bile acid transmembrane transporter activity (9); tricarboxylic acid transmembrane transporter activity (4); aromatic amino acid transmembrane transporter activity (5); L-amino acid transmembrane transporter activity (65); gamma-aminobutyric acid transmembrane transporter activity (8); glycine transmembrane transporter activity (5); L-ascorbic acid transmembrane transporter activity (2); secondary active monocarboxylate transmembrane transporter activity (14); branched-chain amino acid transmembrane transporter activity (4); alanine transmembrane transporter activity (6); S-adenosyl-L-methionine:S-adenosyl-L-homocysteine antiporter activity (1)
